GO term: nucleotide-activated protein kinase complex
Species: Bos taurus
Database: Gene Ontology annotations
Description: A protein complex that possesses nucleotide-dependent protein kinase activity. The nucleotide can be AMP (in S. pombe and human) or ADP (in S. cerevisiae).
Identifier: GO:0031588
Parent terms: is a intracellular protein-containing complex; is a protein kinase complex
Aspect: cellular component
Evidence codes: IBA biological aspect of ancestor; IEA electronic annotation; ISS sequence or structural similarity

Genes annotated directly (7):
- PRKAG2 (protein kinase AMP-activated non-catalytic subunit gamma 2): part of, IBA; IEA
- PRKAG3 (protein kinase AMP-activated non-catalytic subunit gamma 3): part of, IBA
- PRKAB1 (protein kinase AMP-activated non-catalytic subunit beta 1): part of, IBA
- SESN2 (sestrin 2): colocalizes with, ISS
- PRKAR1A (protein kinase cAMP-dependent type I regulatory subunit alpha): part of, IEA
- PRKAG1 (protein kinase AMP-activated non-catalytic subunit gamma 1): part of, ISS; IBA
- PRKAR2A (protein kinase cAMP-dependent type II regulatory subunit alpha): part of, IEA
